G-Proteins Signaling in Insulin Secretion in beta-Cell
Homo sapiens, Enrichr library Elsevier Pathway Collection

Set type: genes taking part in a curated pathway
Resource: http://www.transgene.ru/disease-pathways/

Genes (24):
ADCYAP1 ADRB2 CCK CCKAR CCKBR CHRM3 FFAR1 GCGR GIP GIPR GLP1R GNAQ GNAS GPR119 HTR2B INS ITPR1 PIK3CG PLCB1 RASGRF1 TRPM4 TRPV4 VIP VIPR1
